negative regulation of cellular macromolecule biosynthetic process (GO:2000113)
Saccharomyces cerevisiae, YeastEnrichr library GO Biological Process 2018

Set type: genes annotated to a Gene Ontology biological process

Genes (34):
ASC1, CAF20, CAF40, CDC28, DHH1, EAF3, EAP1, EBS1, ESA1, FOB1, HAP5, MOT1, MPT5, MRPL23, NOT3, NOT5, NPL3, PCL10, PCL8, PHO85, POP2, PSK1, PSK2, PUF4, PUF6,
RPL16A, RPL16B, SAS2, SAS3, SBP1, SIR2, SNF1, SSD1, VTS1
